Organism: Homo sapiens
Source: Enrichr library DisGeNET
Set type: genes associated with a disease
Resource: https://www.disgenet.org

Genes (59):
ABCC2, AGA, AR, ARL17B, BRD4, CD200, CD34, CDKN2A, CIROZ, CRH, CRHR1, DKK1, DKK2, EBF1, EDA2R, EDAR, EMC2, FAF1, FAM53B, FGF5, GGCT, GHR, GORAB, HDAC9, HEPH,
HR, IGF1, IRF4, KANSL1, KLK3, KRT5, LEP, LINC01427, LINC01432, LINC02210-CRHR1, LRMDA, MAPT, MAPT-AS1, MEMO1, MTHFR, NFE2L2, OPHN1, PARP1, RSPO2, RUNX1, SLC14A2, SPPL2C, SRD5A1, SRD5A2, SUPV3L1,
TBX15, TGFB1, TGFB1I1, THADA, TNFRSF10A, VDR, WNT10A, ZDHHC13, ZFP36

Gene set: Androgenetic Alopecia
